Organism: Mus musculus
Source: Enrichr library MGI Mammalian Phenotype Level 4 2024
Set type: genes associated with a phenotype
Resource: http://www.informatics.jax.org/

Genes (10):
- Acot1 (acyl-CoA thioesterase 1)
- Glrb (glycine receptor, beta subunit)
- Gnpat (glyceronephosphate O-acyltransferase)
- Gria1 (glutamate receptor, ionotropic, AMPA1 (alpha 1))
- Nlgn2 (neuroligin 2)
- Or5ar1 (olfactory receptor family 5 subfamily AR member 1)
- Pdxdc1 (pyridoxal-dependent decarboxylase domain containing 1)
- Sgce (sarcoglycan, epsilon)
- Tafa1 (TAFA chemokine like family member 1)
- Upf3b (UPF3 regulator of nonsense transcripts homolog B (yeast))

Gene list: Decreased Freezing Behavior MP:0020422
